Set: asparagine metabolic process (GO:0006528)
Species: Caenorhabditis elegans
Database: WormEnrichr library Coexpression Predicted GO Biological Process 2018
Set type: genes predicted for the term from their co-expression with genes already linked to it

Genes (200):
spe-5, T25B9.5, usip-1, usp28, uba-1, cdc-25.4, cogc-5, rde-1, K11C4.1, F36H12.9, D2045.5, T11F8.4, msh-2, M7.7, C18H7.4, acdh-8, ZK973.1, rpn-6.2, frk-1, cid-1, tbc-2, C02G6.2, snf-9, W03G9.5, Y106G6E.1,
nrde-4, crml-1, T05A7.6, R05D3.12, wht-5, scrm-7, pash-1, ZK354.2, ttbk-2.1, met-2, rnh-1.1, abt-1, R13H9.6, mib-1, polk-1, wht-6, K07A3.3, abt-5, coh-3, gsp-3, catp-6, C06A8.6, kin-35, F59A6.4, czw-1,
tat-3, wht-8, sep-1, cbs-2, D2024.1, anp-1, hira-1, Y69E1A.3, R11E3.1, ant-1.3, snf-5, com-1, C55B7.10, kin-26, Y52D5A.2, T19D12.5, F38E1.3, ncr-2, ntl-2.2, C50F4.10, F33D11.7, hpr-17, catp-4, tag-314, hcp-2,
C49C8.1, alg-4, C05C12.1, W02B12.12, spe-8, tag-191, glp-1, ani-2, mre-11, atx-3, sel-10, spd-2, spe-15, C34B2.3, scrm-5, ufd-3, K09B11.5, T06C10.3, elo-8, clp-6, spe-55, rpn-2, B0218.5, F57B9.8, htp-3,
ZC581.2, K12D12.5, T15B12.2, ify-1, clp-3, ZK507.1, C28F5.4, C56A3.8, F25G6.9, C55C3.4, F26E4.5, F26A1.3, mut-14, cpb-1, rod-1, spd-5, ech-1.2, C08F8.6, aak-1, wht-4, C14A4.13, kin-5, F56F4.3, pck-3, spe-6,
C10G11.8, C27D8.1, prg-1, ZK507.3, F21F3.2, ttbk-2.2, kin-18, sun-1, T21G5.1, acl-13, alg-3, hsr-9, msh-6, pgap-1, cyld-1, ego-1, B0524.2, tag-344, C14C10.1, C28A5.6, spe-41, nkb-2, mett-10, gld-3, rrf-3,
F22B3.8, fbf-1, msp-77, ubq-1, gskl-2, spe-21, ZC581.7, F23C8.8, Y43C5B.2, B0041.5, snf-10, tpp-2, zif-1, T25B9.4, T16G12.6, F59A3.8, ant-1.4, T05F1.8, H05L14.1, immt-2, kin-21, ttbk-8.1, F25F2.1, nmy-2, toca-2,
rad-50, Y38H8A.4, eif-2A, kin-24, rtel-1, pam-1, C25A8.5, snf-2, ZK354.6, W06F12.3, Y116A8C.24, fer-1, spe-10, dna-2, mut-7, pold-1, dhhc-12, mans-4, cpb-2, natc-1, ect-2, F41G3.5, ima-1, ttbk-8.2, uggt-2
